Phenotype: Suicidal ideation
Species: Homo sapiens
Database: Human Phenotype Ontology gene annotations
Description: Frequent thoughts about or preoccupation with killing oneself.
Identifier: HP:0031589
Synonyms: Suicidal perseveration; Suicidality
Parent terms: is a Abnormal preoccupation

Genes with this phenotype in their diseases (24):
- ARHGEF15 (Rho guanine nucleotide exchange factor 15): brain small vessel disease 5 with osteoporosis (OMIM:621331, 1/1)
- ATRX (ATRX chromatin remodeler): Cushing disease (ORPHA:96253, occasional)
- BRAF (B-Raf proto-oncogene, serine/threonine kinase): Cushing disease (ORPHA:96253, occasional)
- CABP4 (calcium binding protein 4): Sleep-related hypermotor epilepsy (ORPHA:98784, occasional)
- CDH23 (cadherin related 23): Cushing disease (ORPHA:96253, occasional)
- CEP85L (centrosomal protein 85L): lissencephaly 10 (OMIM:618873, 2/13)
- CHRNA2 (cholinergic receptor nicotinic alpha 2 subunit): Sleep-related hypermotor epilepsy (ORPHA:98784, occasional)
- CHRNA4 (cholinergic receptor nicotinic alpha 4 subunit): Sleep-related hypermotor epilepsy (ORPHA:98784, occasional)
- CHRNB2 (cholinergic receptor nicotinic beta 2 subunit): Sleep-related hypermotor epilepsy (ORPHA:98784, occasional)
- CRH (corticotropin releasing hormone): Sleep-related hypermotor epilepsy (ORPHA:98784, occasional)
- CYP27A1 (cytochrome P450 family 27 subfamily A member 1): Cerebrotendinous xanthomatosis (ORPHA:909, occasional)
- DCDC2 (doublecortin domain containing 2): Senior-Boichis syndrome (ORPHA:84081, occasional)
- DCTN1 (dynactin subunit 1): Perry syndrome (OMIM:168605, 1/6)
- DEPDC5 (DEP domain containing 5, GATOR1 subcomplex subunit): Sleep-related hypermotor epilepsy (ORPHA:98784, occasional)
- FIG4 (FIG4 phosphoinositide 5-phosphatase): Bilateral parasagittal parieto-occipital polymicrogyria (ORPHA:208441, occasional)
- HTT (huntingtin): Huntington disease (ORPHA:399, occasional)
- KCNT1 (potassium sodium-activated channel subfamily T member 1): Sleep-related hypermotor epilepsy (ORPHA:98784, occasional)
- NR3C1 (nuclear receptor subfamily 3 group C member 1): Cushing disease (ORPHA:96253, occasional)
- SLC2A3 (solute carrier family 2 member 3): Huntington disease (ORPHA:399, occasional)
- SPTBN1 (spectrin beta, non-erythrocytic 1): developmental delay, impaired speech, and behavioral abnormalities (OMIM:619475, 1/29)
- TMEM67 (transmembrane protein 67): Senior-Boichis syndrome (ORPHA:84081, occasional)
- TP53 (tumor protein p53): Cushing disease (ORPHA:96253, occasional)
- USP48 (ubiquitin specific peptidase 48): Cushing disease (ORPHA:96253, occasional)
- USP8 (ubiquitin specific peptidase 8): Cushing disease (ORPHA:96253, occasional)
